Gene set: (2E)-Octenoyl-CoA
Species: Homo sapiens
Database: Harmonizome dataset HMDB Metabolites of Enzymes
Description: A trans-2,3-didehydroacyl-CoA(4-) arising from deprotonation of the phosphate and diphosphate OH groups of trans-oct-2-enoyl-CoA; major species at pH 7.3. (Chemical Entities of Biological Interest Ontology, CHEBI_62242)
Link: http://www.hmdb.ca/metabolites/HMDB03949
Set type: metabolite
Association: protein-metabolite associations by manual literature curation
Measurement: association by literature curation

Genes (103):
- AASDH (aminoadipate-semialdehyde dehydrogenase)
- ACAA1 (acetyl-CoA acyltransferase 1)
- ACAA2 (acetyl-CoA acyltransferase 2)
- ACAD10 (acyl-CoA dehydrogenase family member 10)
- ACAD11 (acyl-CoA dehydrogenase family member 11)
- ACAD8 (acyl-CoA dehydrogenase family member 8)
- ACAD9 (acyl-CoA dehydrogenase family member 9)
- ACADL (acyl-CoA dehydrogenase long chain)
- ACADM (acyl-CoA dehydrogenase medium chain)
- ACADS (acyl-CoA dehydrogenase short chain)
- ACADSB (acyl-CoA dehydrogenase short/branched chain)
- ACADVL (acyl-CoA dehydrogenase very long chain)
- ACBD3 (acyl-CoA binding domain containing 3)
- ACBD4 (acyl-CoA binding domain containing 4)
- ACBD5 (acyl-CoA binding domain containing 5)
- ACBD6 (acyl-CoA binding domain containing 6)
- ACBD7 (acyl-CoA binding domain containing 7)
- ACOT1 (acyl-CoA thioesterase 1)
- ACOT11 (acyl-CoA thioesterase 11)
- ACOT2 (acyl-CoA thioesterase 2)
- ACOT4 (acyl-CoA thioesterase 4)
- ACOT7 (acyl-CoA thioesterase 7)
- ACOT8 (acyl-CoA thioesterase 8)
- ACOT9 (acyl-CoA thioesterase 9)
- ACOX1 (acyl-CoA oxidase 1)
- ACOX2 (acyl-CoA oxidase 2)
- ACOX3 (acyl-CoA oxidase 3, pristanoyl)
- ACOXL (acyl-CoA oxidase like)
- ACSBG1 (acyl-CoA synthetase bubblegum family member 1)
- ACSBG2 (acyl-CoA synthetase bubblegum family member 2)
- ACSF2 (acyl-CoA synthetase family member 2)
- ACSF3 (acyl-CoA synthetase family member 3)
- ACSL1 (acyl-CoA synthetase long chain family member 1)
- ACSL3 (acyl-CoA synthetase long chain family member 3)
- ACSL4 (acyl-CoA synthetase long chain family member 4)
- ACSL5 (acyl-CoA synthetase long chain family member 5)
- ACSL6 (acyl-CoA synthetase long chain family member 6)
- ACSM1 (acyl-CoA synthetase medium chain family member 1)
- ACSM2A (acyl-CoA synthetase medium chain family member 2A)
- ACSM2B (acyl-CoA synthetase medium chain family member 2B)
- ACSM3 (acyl-CoA synthetase medium chain family member 3)
- ACSM4 (acyl-CoA synthetase medium chain family member 4)
- ACSM5 (acyl-CoA synthetase medium chain family member 5)
- ACSM6 (acyl-CoA synthetase medium chain family member 6)
- AGPAT1 (1-acylglycerol-3-phosphate O-acyltransferase 1)
- AGPAT2 (1-acylglycerol-3-phosphate O-acyltransferase 2)
- AGPAT3 (1-acylglycerol-3-phosphate O-acyltransferase 3)
- AGPAT4 (1-acylglycerol-3-phosphate O-acyltransferase 4)
- AGPAT5 (1-acylglycerol-3-phosphate O-acyltransferase 5)
- ALDH6A1 (aldehyde dehydrogenase 6 family member A1)
- AWAT1 (acyl-CoA wax alcohol acyltransferase 1)
- AWAT2 (acyl-CoA wax alcohol acyltransferase 2)
- BAAT (bile acid-CoA:amino acid N-acyltransferase)
- BCKDHA (branched chain keto acid dehydrogenase E1 subunit alpha)
- BCKDHB (branched chain keto acid dehydrogenase E1 subunit beta)
- BRD1 (bromodomain containing 1)
- DBI (diazepam binding inhibitor, acyl-CoA binding protein)
- DBT (dihydrolipoamide branched chain transacylase E2)
- DGAT1 (diacylglycerol O-acyltransferase 1)
- DGAT2 (diacylglycerol O-acyltransferase 2)
- DGAT2L6 (diacylglycerol O-acyltransferase 2 like 6)
- ECHS1 (enoyl-CoA hydratase, short chain 1)
- ECI2 (enoyl-CoA delta isomerase 2)
- EHHADH (enoyl-CoA hydratase and 3-hydroxyacyl CoA dehydrogenase)
- FABP2 (fatty acid binding protein 2)
- FABP3 (fatty acid binding protein 3)
- FAR1 (fatty acyl-CoA reductase 1)
- FAR2 (fatty acyl-CoA reductase 2)
- GCDH (glutaryl-CoA dehydrogenase)
- GLYAT (glycine-N-acyltransferase)
- GLYATL1 (glycine-N-acyltransferase like 1)
- GLYATL2 (glycine-N-acyltransferase like 2)
- GNPAT (glyceronephosphate O-acyltransferase)
- GPAM (glycerol-3-phosphate acyltransferase, mitochondrial)
- GPAT2 (glycerol-3-phosphate acyltransferase 2, mitochondrial)
- GPAT3 (glycerol-3-phosphate acyltransferase 3)
- GPAT4 (glycerol-3-phosphate acyltransferase 4)
- HADHA (hydroxyacyl-CoA dehydrogenase trifunctional multienzyme complex subunit alpha)
- HADHB (hydroxyacyl-CoA dehydrogenase trifunctional multienzyme complex subunit beta)
- IVD (isovaleryl-CoA dehydrogenase)
- LCLAT1 (lysocardiolipin acyltransferase 1)
- LIPC (lipase C, hepatic type)
- LPCAT1 (lysophosphatidylcholine acyltransferase 1)
- LPCAT3 (lysophosphatidylcholine acyltransferase 3)
- LPCAT4 (lysophosphatidylcholine acyltransferase 4)
- MECR (mitochondrial trans-2-enoyl-CoA reductase)
- MOGAT1 (monoacylglycerol O-acyltransferase 1)
- MOGAT2 (monoacylglycerol O-acyltransferase 2)
- MOGAT3 (monoacylglycerol O-acyltransferase 3)
- NUDT7 (nudix hydrolase 7)
- PECR (peroxisomal trans-2-enoyl-CoA reductase)
- PPARA (peroxisome proliferator activated receptor alpha)
- PPARD (peroxisome proliferator activated receptor delta)
- PPARG (peroxisome proliferator activated receptor gamma)
- SCD (stearoyl-CoA desaturase)
- SLC27A1 (solute carrier family 27 member 1)
- SLC27A2 (solute carrier family 27 member 2)
- SLC27A3 (solute carrier family 27 member 3)
- SLC27A4 (solute carrier family 27 member 4)
- SLC27A5 (solute carrier family 27 member 5)
- SOAT1 (sterol O-acyltransferase 1)
- SOAT2 (sterol O-acyltransferase 2)
- TRMO (tRNA methyltransferase O)
